Disease: spondyloepiphyseal dysplasia Maroteaux type
Species: Drosophila melanogaster
Database: Alliance of Genome Resources disease annotations
Description: An osteochondrodysplasia characterized by dysplastic epiphyses, short stature appearing in infancy, short neck, short and stubby hands and feet, platyspondyly, severe brachydactyly, and pelvic abnormalities that has material basis in heterozygous mutation in the TRPV4 gene on chromosome 12q24.11.
Identifier: DOID:0111553
Synonyms: pseudo-Morquio syndrome, type 2; SEDM; SED, Maroteaux type; spondyloepiphyseal dysplasia of Maroteaux
Parent terms: is a autosomal dominant disease; is a spondyloepiphyseal dysplasia
Evidence codes: IEA electronic annotation

Associated genes (2):
- iav (inactive): implicated via orthology, IEA based on TRPV4 (Hsa)
- nan (nanchung): implicated via orthology, IEA based on TRPV4 (Hsa)
